Organism: Homo sapiens
Source: Probes & Drugs

Targets (5):
- BTK (Bruton tyrosine kinase): covalent
- JAK1 (Janus kinase 1): covalent; biochemical pActivity 5.71
- JAK2 (Janus kinase 2): covalent
- JAK3 (Janus kinase 3): inhibitor; covalent; biochemical pActivity 6.56; cellular pActivity 6.79
- TYK2 (tyrosine kinase 2): covalent

Compound: PD135197
